Cell type: Cancer cell, Stomach, Stomach Cancer
Species: Homo sapiens
Database: CellMarker 2.0
Cell Ontology: CL:0001064
Papers: Quantitative analysis of somatically acquired and constitutive uniparental disomy in gastrointestinal cancers. International journal of cancer 2019 (PMID 30350313) | Dysregulated KRAS gene-signaling axis and abnormal chromatin remodeling drive therapeutic resistance in heterogeneous-sized circulating tumor cells in gastric cancer patients. Cancer letters 2021 (PMID 34126192)
Tissue: Stomach
Condition: Stomach Cancer

Marker genes (6):
- KRAS (KRas proto-oncogene, GTPase): experiment (PMID 34126192)
- SMARCB1 (SWI/SNF related BAF chromatin remodeling complex subunit B1): experiment (PMID 34126192)
- APC (APC regulator of Wnt signaling pathway): experiment (PMID 30350313)
- TP53 (tumor protein p53): experiment (PMID 30350313)
- NOTCH1 (notch receptor 1): experiment (PMID 30350313)
- ARID1A (AT-rich interaction domain 1A): experiment (PMID 30350313)
